Organism: Homo sapiens
Source: ChEA3 tissue library, cervix
Content: genes co-expressed with the factor in samples of this tissue

Co-expressed genes (300):
NEFL, RP11-248C1.3, ZFP90, RAI2, SSPN, IQSEC3, FLG, CLVS2, PRKG1, ABCB4, TRIL, LDB2, PABPC5, SLC1A7, ASXL3, SBSN, ZNF137P, GDF7, RNASE4, DDIT4L, RP11-903H12.5, IGSF22, CCDC181, FAM90A26, SCN3A,
YTHDF3, ATE1OSP, OR2C3, LMOD1, NXF4, PODN, CD27, IQUB, OR10AB1P, GLUD2, RP11-453E17.3, PTCHD3P1, RPL23AP49, ZCCHC12, GOLGA8VP, THBS4, BBOF1, ARSL, PRICKLE2, REP15, RP11-815J4.6, ETNK2, EVX1, CBR3, MOCS1,
HSD3BP5, RASA4DP, ADIRF, KIZ, TMEM191A, AC010547.9, ZCCHC18, ERLEC1P1, CA3, MTURN, NT5C1B, RP11-204M4.2, TEX26, ADH1A, DIRC3, RIMBP2, LGR5, DES, RP11-266K4.1, RP11-611L7.2, SPON1, TEX21P, DPYS, TMEM26, CILP,
RP11-301M17.1, FXYD6, FIGNL2, CSNK2A3, RP11-748H22.1, TPTE2P1, WFIKKN2, FER1L6, SPTLC1P1, PLAC9, LINC02881, SMIM10L2B, OR2A20P, WEE2, RP11-611O2.3, PPIEL, AC093724.2, KCNJ8, FAM90A1, RP11-1223D19.2, CLSTN2, UBE2Q2P16, RP6-24A23.6, CTD-2666L21.1, RP11-848P1.9,
RP13-33H18.1, HSD3BP4, RP11-211N8.3, XYLT1, ACSM1, ACSM5, NTF3, MRPS31P4, MIPEPP3, LINC03124, H3-7, TRIM26BP, RPSAP41, LCE3D, TPBGL, THSD7A, CHL1, GUCY2C, ADAMTS19, OR5BA1P, GPAA1P1, TBC1D14, PGBD4P3, RP11-522B15.6, TNNI3K,
RP11-182J1.14, UGT2B7, FREM1, DEFB109D, RP11-17M15.2, HMGN2P15, SCAMP1, TSPEAR, ENPP7P10, SEC16B, RP11-307N16.6, CTB-16J4.1, AC055876.1, OR7E101P, ZNF729, RP11-89K11.1, GJA5, RP11-96C23.11, AC092835.2, FAM90A2P, ADH1C, TMEM229A, CDX1, TSSK1B, SMIM10L2A,
AC027612.6, FAM91A3P, TDH, OR2A9P, SAA1, AC213203.1, GRM5, CSPG4P5, OR2A1, RP11-369J21.13, RFLNA, GPR146, RAB44, FAM86FP, CAPN3, FAM228A, ERICH6, FGF14, RP11-141C7.2, TP53TG3D, ZNF705A, AP002884.2, RP11-262H14.11, CYP4F25P, LINC02572,
RP11-508N22.9, RP11-73B2.6, SYT14P1, TMEM61, BMS1P21, GXYLT1P4, CTD-2313N18.7, RP11-119J18.1, TMC3, GLUD1P2, HSD3B1, RP11-113C12.4, RP11-119D9.4, AC108938.5, RP11-1277A3.2, RP11-885B4.2, RP11-795F19.5, RP11-50E11.2, ALX3, SMURF2P1, CCDC196, RP11-65B7.2, RP11-844P9.2, RP11-206L10.8, GOLGA8M,
SAA2-SAA4, ADAD2, TMEM260, RP11-322E11.6, H3P4, OR52V1P, AC096579.13, CDR1, RP11-15B24.3, TBC1D26, AC144568.4, AC007875.2, KCNE2, KIF28P, TRBV27, AC090958.5, ENPP7P5, MRPL35P3, RP11-478C6.2, RP11-404P21.9, AC016582.2, INHCAP, RP11-231C14.6, LAMP5, DEFB109A,
AC009120.3, HNRNPA1P62, RP11-382B18.5, SPDYE18, RP13-228J13.10, ACOT6, MGAM2, GS1-259H13.13, CYP2G1P, KRT1, RP11-100G15.10, ZNF727, PRSS51, GCSHP3, DLGAP2, PTP4A1P6, RP11-81A22.5, RP11-74M13.5, FAM238A, IDSP1, MUC22, ACR, CADM3, DEFB109B, FXYD6-FXYD2,
MYCN, TMEM191B, RP11-475I24.9, GPR79P, KRTAP5-11, OR5BT1P, REG3A, UBE2Q2P6, PRSS2, CCDC179, PGAM2, TSTD3P, IFITM4P, MTTP, CEACAM20, RP11-236F9.2, STAB2, CTD-2285G11.1, RSU1P3, TMEM238L, PKHD1L1, LDC1P, RP11-613H2.1, PFN1P10, TRGV1,
ACSM5P1, RP11-166N6.3, RNF186, MUCL3, HCG22, IGKJ2, GLUD1P6, MRPL42P4, ANKRD62P1, CYP4F24P, PARP4P3, PPP1R2P2, CRNN, ANTXRLP1, CFAP99, NUS1P2, CTD-2547E10.6, RP11-574E24.3, GRIFIN, UGT2A3, RP11-433C9.3, UBE2Q2P11, RP11-402G3.5, NRXN1, ADCY4

Transcription factor: HOXA9 (homeobox A9)
